Set: membrane attack complex
Species: Homo sapiens
Database: Harmonizome dataset GO Cellular Component Annotations 2015
Description: A protein complex produced by sequentially activated components of the complement cascade inserted into a target cell membrane and forming a pore leading to cell lysis via ion and water flow. (Gene Ontology, GO_0005579)
Link: http://amigo.geneontology.org/amigo/term/GO:0005579
Set type: cellular component

Genes (7):
- C7 (complement C7)
- C6 (complement C6)
- C9 (complement C9)
- C8B (complement C8 beta chain)
- C8A (complement C8 alpha chain)
- C5 (complement C5)
- C8G (complement C8 gamma chain)
